# TG(20:3(5Z,8Z,11Z)/20:4(5Z,8Z,11Z,14Z)/22:1(13Z))

Organism: Homo sapiens
Source: Harmonizome dataset HMDB Metabolites of Enzymes
Set type: metabolite
Association: protein-metabolite associations by manual literature curation
Measurement: association by literature curation

Genes (34):
- SLC27A1 (solute carrier family 27 member 1)
- CPT1B (carnitine palmitoyltransferase 1B)
- CETP (cholesteryl ester transfer protein)
- CPT1A (carnitine palmitoyltransferase 1A)
- MOGAT3 (monoacylglycerol O-acyltransferase 3)
- DGAT2 (diacylglycerol O-acyltransferase 2)
- MOGAT2 (monoacylglycerol O-acyltransferase 2)
- LIPA (lipase A, lysosomal acid type)
- MTTP (microsomal triglyceride transfer protein)
- PNPLA3 (patatin like domain 3, 1-acylglycerol-3-phosphate O-acyltransferase)
- APOA1 (apolipoprotein A1)
- PNPLA4 (patatin like domain 4, phospholipase and triacylglycerol lipase)
- CPT2 (carnitine palmitoyltransferase 2)
- PLB1 (phospholipase B1)
- LIPE (lipase E, hormone sensitive type)
- MGLL (monoglyceride lipase)
- PNLIPRP1 (pancreatic lipase related protein 1)
- APOA5 (apolipoprotein A5)
- DGAT1 (diacylglycerol O-acyltransferase 1)
- APOE (apolipoprotein E)
- LIPC (lipase C, hepatic type)
- P4HB (prolyl 4-hydroxylase subunit beta)
- LPL (lipoprotein lipase)
- LIPF (lipase F, gastric type)
- PNLIP (pancreatic lipase)
- APOB (apolipoprotein B)
- CD36 (CD36 molecule (CD36 blood group))
- PNLIPRP2 (pancreatic lipase related protein 2 (gene/pseudogene))
- CEL (carboxyl ester lipase)
- MOGAT1 (monoacylglycerol O-acyltransferase 1)
- CES1 (carboxylesterase 1)
- APOC3 (apolipoprotein C3)
- APOA4 (apolipoprotein A4)
- LIPG (lipase G, endothelial type)

Link: http://www.hmdb.ca/metabolites/HMDB51212
